Organism: Caenorhabditis elegans
Source: Alliance of Genome Resources disease annotations
Evidence codes: IEA electronic annotation

Associated genes (4):
- ocr-1 (ANK_REP_REGION domain-containing protein;Ion transport domain-containing protein): marker via orthology, IEA based on Trpv1 (Rno)
- ocr-4 (Ion transport domain-containing protein): marker via orthology, IEA based on Trpv1 (Rno)
- osm-9 (Ion transport domain-containing protein): marker via orthology, IEA based on Trpv1 (Rno)
- trpa-1 (Ion transport domain-containing protein;Transient receptor potential cation channel subfamily A member 1 homolog): implicated via orthology, IEA based on Trpa1 (Rno)

Disease: overactive bladder syndrome
A bladder disease characterized by urinary urgency without urinary tract infection or obvious pathology, usually accompanied by urinary frequency and nocturia.
Identifier: DOID:0070355
Synonyms: OAB; overactive bladder; Overactive Detrusor; Overactive Detrusor Function; overactive urinary bladder; urgency-frequency syndrome
Parent terms: is a syndrome; is a bladder disease; is a Lower Urinary Tract Symptoms
